# GRK1 (G protein-coupled receptor kinase 1)

Organism: Homo sapiens
Source: KEA3, ARCHS4.coexp library
Content: genes co-expressed with the kinase across public RNA-seq samples

Co-expressed genes (300):
PDE6A, ESPN, AGAP1, RTN4RL1, SPON2, CDK5R2, CYP4F34P, PAQR4, ATP1B2, SEZ6L2, ZNF385A, CKB, MTCO1P28, ACTR3P2, XTBD1P1, GNB1, BHLHE41, ADCY1, SLC6A6, AIDA, GABRR3, TULP4, IMPG1, GPR158, STK39,
OPN4, MXRA7, AIPL1, OPN1MW, TUB, TRAJ7, ABCG4, RDH8, SYP, RCVRN, GNAT1, PDE6C, ASMT, EYS, CDHR1, NPVF, CPLX3, MAOA, TMEM237, CACNB1, SCAMP5, SV2B, ATP8A2, CLSTN2, ENO2,
ANKRD33, PCBP3, DDC, SEPTIN4, LRTM1, COPS5P1, PRUNE2, ARR3, FRZB, SLC1A7, REEP6, DDX6P2, NEFH, ETV3L, DNM1P24, MTCL1, GLB1L2, CAMSAP1, OR10AF1P, ROM1, RASGRF2, DOC2B, KIAA1614, RTBDN, TMEM215,
DGKE, STK35, KCNB1, NEURL1, RAB3A, ABCA7, ELOVL4, PDE6H, LGALSL, WNK2, FSCN2, PDE6B, SLC17A7, HCN1, CLCN4, GRM6, RGR, EPB41L2, DEFB128, CADM1, STXBP1, LRIT2, RS1, CDH12P2, SLC38A6,
REXO1L2P, TF, CACNA2D4, MRPS33P4, LIN7A, LACTBL1, RNY4P13, IQSEC3, OR8J3, SAMD7, USP17L2, ALMS1, RARRES2P9, PRYP2, FRMPD2B, ASS1P4, PTPN13, CNGB3, ACSL6, OR4G11P, SAG, TULP1, SPTBN5, OPN1MW3, FSTL5,
OPN1MW2, SGIP1, RGS9BP, NEUROD4, PHKG1P4, CABP4, DUX4L19, FAM169A, CDC42EP4, ATP5MC1P3, GABRR1, RIMS2, KRTAP10-9, DEFB119, RDH12, IGHVII-30-1, RPGRIP1, CRB1, RALGAPA1, RFC5P1, ASB9P1, SLC24A1, SNX18P13, RASEF, CLUL1,
UNC119, RRH, TAFA3, UNC13B, PDE6G, FBXL17, GUCA1C, OR6B3, OPN1LW, SLC30A4, PLCD4, CABP5, PLEKHB1, DLG4, NDRG4, ZNF385B, NFU1P2, IGSF9, SSPOP, IFNWP2, RAX2, ACTR3BP3, CRX, HSPE1P25, KCNV2,
NRL, STX3, KCNJ14, IGHVIII-38-1, DRD4, OR4F15, USP54, EGFLAM, GUCA1A, SLC4A7, WASF3, ELOA3DP, NKX3-1, PPFIA2, CLSTN1, SPATA31E3P, GNB3, MYH15, SNCB, CACNA1F, GNAT2, NFIX, NKX2-8, GPX3, PODXL2,
LRIT1, SLC38A3, SORD, RP1L1, CRYAA, THSD7B, PLCG2, NOC2LP2, PPIP5K1, BCO2, RAX, TLCD3B, MPP4, KLHL8, ANKRD33B, TRGJP, AANAT, KATNIP, GRAMD1B, ARHGEF9, KRT8P29, MTCYBP15, GRB10, RHO, OR5M1,
FOLH1, ELOA3P, OR13C5, NETO1, SLC23A2, RLBP1, STAC2, VAT1L, CICP18, MME, GOLGA2P1, VSX2, DSCAML1, CALM2P3, CPLX4, KRT18P54, PRPH2, OR7E28P, NXNL1, ESRRB, PCBP4, CABP2, LRFN2, RORB, PDC,
GUCY2D, RIMKLA, FMN1, CASZ1, RD3, ATP1A3, ANO2, MADD, GUCY2F, TMEM244, FRMPD1, SAMD11, ZMYND19, CNGB1, PRCD, IGHV3-50, RP1, USH2A, PLCH2, GNGT1, RBP3, FABP12, PROM1, RGS8, AGPAT3,
ENPP7P9, ABCA4, DPY19L2P2, CICP24, IMPG2, RBMY3AP, NAV3, STEAP2, STEAP1, SNAP91, RXRG, HOXB13, ASH2LP1, CNGA1, ABHD2, TUBB1P1, UNC13C, GUCA1B, TPH1, MAK, UBAP1L, OSBP2, SLC5A7, ADD1, IGHVII-26-2
